Organism: Homo sapiens
Source: miEAA, NPInter mature

microRNAs (21):
hsa-miR-106a-3p, hsa-miR-106b-3p, hsa-miR-20b-3p, hsa-miR-302a-3p, hsa-miR-302b-3p, hsa-miR-302d-3p, hsa-miR-302e, hsa-miR-372-3p, hsa-miR-373-3p, hsa-miR-4735-5p, hsa-miR-485-3p, hsa-miR-519d-3p, hsa-miR-520a-5p, hsa-miR-520b-3p, hsa-miR-520c-3p, hsa-miR-520d-5p, hsa-miR-520e-3p, hsa-miR-520f-3p, hsa-miR-526b-3p, hsa-miR-6884-5p, hsa-miR-93-3p

microRNA set: NONHSAG009907
